ZNF124 (zinc finger protein 124)
Homo sapiens, ChEA3 tissue library, prostate

Content: genes co-expressed with the factor in samples of this tissue

Co-expressed genes (300):
ZNF675, DNAH14, ABRAXAS1, ZNF557, ZNF850, RP11-646I6.3, ZNF268, TEX9, AGO3, TPH2, ZNF280D, MDM4, ZNF493, PUS7L, SLFN12L, DYNAP, ABCA6, ZNF37A, CCDC148, ZFP14, IGFL4, CTD-2554C21.2, WHAMMP2, ALG11, ZNF200,
AMN1, ZNF891, HYCC2, RP11-455G16.1, ZNF549, GLIPR1L2, ZBTB37, OLA1P3, AFG2A, ZNF470, ZDHHC15, RABGAP1L, FAM227A, KIR3DX1, ZNF431, CD226, TSPAN10, DRC8, MTO1, PLEKHA5, ODF2L, FAM47E, ACBD7, RC3H1, UTS2B,
HYKK, POU5F2, DDHD1, GPALPP1, LCLAT1, ZNF519, ZNF382, WHAMMP3, SFT2D2, ZNF426, SHC4, ZNF546, ACSM2A, NXNL2, DNAL1, TMC2, TESPA1, ASPA, ZNF483, CCDC122, ZNF347, PCDHA4, ZNF708, ZNF611, PCBD2,
AL023806.1, MCF2L2, ANKLE1, GSG1, ZNF37BP, SPATA6L, AP3B2, DCDC1, ZNF829, NOPCHAP1, RPS6KA5, ABCA9, SBF2, CLN5, HTN3, RP11-551L14.4, ATP6V0A2, POFUT3, LRMDA, ITK, DLEU1, SLC27A5, SLC14A2, B4GALNT2, PDE6A,
ZNF283, EPPIN, KLRD1, NIBAN3, BCO2, ZNF670-ZNF695, PGBD2, ZNF562, CCDC30, TET1, KCNE4, TCAF2, C12orf76, KATNAL2, NOTCH2NLA, RPAP2, EFCAB6, ZNF383, TIGD1, RP11-226E21.4, CAPS2, SMAD2, ZNF264, TYW5, C4BPB,
ZNF506, ZNF665, ADH4, ERVW-1, ZSCAN5A, CCDC7, ST8SIA1, KANSL1L, RP11-176H8.1, ZNF667, GPR137C, RP11-749H20.3, ZNF141, KIAA0825, HTN1, KRABD5, ZNF660, RP5-1000K24.2, GALR1, RP11-307A17.2, BBIP1, NEDD4, ADAM32, HLA-L, ZNF85,
PPP2R2B, FAM241A, FGF13, ZNF225, RP11-9J18.1, FSIP2, PPP5D1P, GDAP2, CCDC125, LRRC57, MIPOL1, SPATA17, KIAA2012, RP1L1, EXOSC6, REL, WDPCP, ZNF480, BEST3, HERC2P5, HELB, MBD5, POC1B, CFL1P1, EFCAB3,
ZC3H11D, TOGARAM2, ZSCAN30, CTD-2245F17.3, HERC2P8, FBXL20, GADL1, HLA-DQA1, INTU, ANKS4B, MGAT4C, ZNF793, KYNU, FRK, CTD-2311M21.2, GABPB2, SLC35A3, RP11-153M7.3, CYB5R4, SCART1, ARHGAP15, ANGEL2, ZNF26, POU2F1, GPR155,
HTRA4, NBPF9, ZNF33B, TOR1AIP2, AKR1B15, ZNF101, SERPINA10, MED28, TMEM236, DELEC1, TMEM182, SPP2, STK33, C2orf81, EFCAB11, INTS6, NHLRC2, LCN15, APOL4, RP11-453N18.1, KLHL6, NPAP1, ZNF430, TET2, C4orf36,
KCTD18, ZNF429, SLC16A7, ATAD2B, LINC02898, NANOG, ATP9B, EYS, RUFY2, PRDM7, ACOT11, FAM186A, ZNF527, AC008072.1, CYB5R5, FCAR, ARL17B, KCNV1, GTF2IP7, PRDM5, CRYBB2P1, CCDC66, GPLD1, OR11A1, EPC1,
MPV17L, KIAA1328, ZNF8, SLC35E3, SLC7A14, ORC4, METTL8, C8orf34, UGGT2, SSTR2, ZNF619, FOXL2NB, RP11-484L7.2, ATXN3, MAB21L3, TPTE2P2, B3GALT2, TTC7B, CACNA1A, ZBTB8B, ZBTB25, GNRHR2, ATP10B, NAPG, FBXL2,
SHPRH, TCTN1, RGR, INO80D, AP002962.1, ICA1L, MTRFR, FAM221A, FAM228B, CATSPER2, SLC25A16, TCF23, SHISA9, ZNF333, PHC3, WTIP, CD84, OR7E94P, PGBD4, KLF8, CCDC169, RP11-111M22.2, EFHC1, FRRS1L, XKR4
